# behavioral defense response

Organism: Danio rerio
Source: ZFIN single-gene phenotypes, by affected structure or process
Aspect: biological process

A behavioral response seeking to protect an organism from an perceived external threat to that organism.

Genes whose perturbation gives this phenotype (1):
- pycr1a (pyrroline-5-carboxylate reductase 1a): (disrupted) pycr1a<cy51/cy51> (AB) ZDB-PUB-190517-1

Further genes annotated to more specific terms (10):
dhcr7, fcsk, katnal2, lrrtm4l1, npy, pank2, tafa2, th, vrk1, znf536

Identifier: GO:0002209
Synonyms: behavioural defense response
Parent terms: is a defense response; is a behavior
Child terms with annotated genes: behavioral fear response (10)
